Organism: Mus musculus
Source: Gene Ontology annotations
Aspect: biological process
Evidence codes: IEA electronic annotation; ISO sequence orthology; ISS sequence or structural similarity

Genes annotated directly (4):
- Icam1 (intercellular adhesion molecule 1): involved in, IEA; ISO
- Gas6 (growth arrest specific 6): involved in, ISS; IEA; ISO
- Ace2 (angiotensin converting enzyme 2): involved in, IEA; ISO
- Lrrc15 (leucine rich repeat containing 15): involved in, IEA; ISO

Further genes annotated to more specific terms (1):
Tmprss2

GO term: receptor-mediated virion attachment to host cell
The process by which a virion attaches to a host cell by binding to a receptor on the host cell surface.
Identifier: GO:0046813
Synonyms: virion attachment, binding of host cell surface receptor
Parent terms: is a virion attachment to host cell
Child terms with annotated genes: entry receptor-mediated virion attachment to host cell (3)
